Organism: Candida albicans SC5314
Source: Candida Genome Database phenotype annotations

Genes whose perturbation gives this phenotype (162):
- CBK1: null, homozygous diploid, classical genetics PMID:18843050
- ABG1: null, heterozygous diploid, classical genetics PMID:15947201; repressible, heterozygous diploid, classical genetics PMID:15947201
- RHB1: null, homozygous diploid, classical genetics PMID:40819981; null, homozygous diploid, classical genetics PMID:19095072
- EFG1: null, homozygous diploid, classical genetics PMID:16467475
- HST7: null, homozygous diploid, classical genetics PMID:16467475
- PST3: null, homozygous diploid, classical genetics PMID:26087349
- OCH1: null, homozygous diploid, classical genetics PMID:16263704
- ARF2: repressible, heterozygous diploid, classical genetics, inducing conditions (no doxycycline) PMID:28192532
- TOS1: null, homozygous diploid, classical genetics PMID:26087349
- CEK1: null, homozygous diploid, classical genetics PMID:19563901
- GSC1: null, heterozygous diploid, classical genetics PMID:9209021
- CHS2: null, homozygous diploid, classical genetics, effect is slight PMID:14516767
- PGA13 (Pga13p): null, homozygous diploid, classical genetics PMID:22343036
- PFY1: null, homozygous diploid, classical genetics PMID:39992147
- CAALFM_CR10140WA (uncharacterized protein): null, homozygous diploid, classical genetics PMID:26087349
- IFF11: null, homozygous diploid, classical genetics PMID:17371861
- CWH41 (Cwh41p): null, homozygous diploid, classical genetics PMID:17933909
- GAL102 (Gal102p): null, homozygous diploid, classical genetics PMID:22114559
- DPB4: null, homozygous diploid, classical genetics PMID:24450762
- CHS8: null, homozygous diploid, classical genetics, effect is slight PMID:14516767
- SMI1: null, homozygous diploid, classical genetics PMID:32743132; null, homozygous diploid, classical genetics PMID:21666076
- YPD1: null, homozygous diploid, classical genetics PMID:28135328
- CMP1: null, homozygous diploid, classical genetics PMID:12753189
- PMR1: null, homozygous diploid, classical genetics PMID:15843378
- MNN23: null, homozygous diploid, classical genetics, YPD agar plates containing 100 ug/ml CFW PMID:23633946
- VPH2: null, homozygous diploid, classical genetics PMID:29522815
- POP2: null, homozygous diploid, classical genetics PMID:21299651
- HYM1: null, homozygous diploid, classical genetics PMID:18843050
- RHO1: null, heterozygous diploid, classical genetics PMID:16078083
- PGA1: null, homozygous diploid, classical genetics PMID:20406396
- PEP12: null, homozygous diploid, classical genetics PMID:20023068
- HHT21 (Hht21p): null, homozygous diploid, classical genetics PMID:38000336
- PGA62: null, homozygous diploid, classical genetics PMID:18765290
- CAALFM_C103600WA: null, homozygous diploid, classical genetics PMID:26087349
- SAC7: null, homozygous diploid, classical genetics PMID:29343748
- CMK2 (calmodulin-dependent protein kinase): null, homozygous diploid, classical genetics PMID:24661877
- CMK1: null, homozygous diploid, classical genetics PMID:24661877
- RVS161: null, homozygous diploid, classical genetics PMID:19596778
- MID1: null, homozygous diploid, classical genetics PMID:18765290
- INP51: null, homozygous diploid, classical genetics PMID:18957583
- GPI14: repressible, heterozygous diploid, classical genetics, repressing conditions (met/cys) PMID:27337589
- PHR1: null, homozygous diploid, classical genetics PMID:18765290; null, homozygous diploid, classical genetics PMID:9422607
- CFL1: null, homozygous diploid, classical genetics PMID:25130162
- STE11: null, homozygous diploid, classical genetics PMID:17804815
- SMP3: repressible, heterozygous diploid, classical genetics PMID:15470093
- SRB9: null, homozygous diploid, classical genetics PMID:22496666
- HWP1: null, homozygous diploid, classical genetics PMID:18765290
- RSR1: null, homozygous diploid, classical genetics PMID:16002653
- SOG2: null, homozygous diploid, classical genetics PMID:18843050
- BST1: null, homozygous diploid, classical genetics PMID:27708385
- CWR1: null, homozygous diploid, classical genetics PMID:39611854
- ATP18: null, homozygous diploid, classical genetics PMID:33269392
- IRE1: reduction of function, heterozygous diploid, classical genetics PMID:33403715; null, homozygous diploid, classical genetics PMID:40321158
- UBI4 (ubiquitin): null, homozygous diploid, classical genetics PMID:21269335
- LMO1: null, homozygous diploid, classical genetics PMID:20444104
- ZCF21: null, homozygous diploid, classical genetics PMID:26700268
- PHR2: null, homozygous diploid, classical genetics PMID:38054721
- PGA31: null, homozygous diploid, classical genetics PMID:18765290
- GPI2: null, heterozygous diploid, classical genetics PMID:24356967
- CWH8: null, homozygous diploid, classical genetics PMID:40919816
- HRR25: repressible, homozygous diploid, classical genetics, repressing conditions (+doxycycline) PMID:35663022
- SSU81: null, homozygous diploid, classical genetics PMID:16287872; null, homozygous diploid, classical genetics PMID:19563901
- RVS167: null, homozygous diploid, classical genetics PMID:19596778
- END3 (End3p): null, homozygous diploid, classical genetics PMID:35234488
- FEN12: null, homozygous diploid, classical genetics PMID:28079132
- CAS4: null, homozygous diploid, classical genetics PMID:18843050
- SIT4: null, homozygous diploid, classical genetics PMID:31921090
- ROT2: null, homozygous diploid, classical genetics PMID:17933909
- TSA1: null, homozygous diploid, classical genetics, solid Spider medium PMID:16102003
- SPF1: null, homozygous diploid, classical genetics PMID:23731904
- TPD3 (protein phosphatase 2A structural subunit): null, homozygous diploid, classical genetics PMID:26991697
- SLA2: null, homozygous diploid, classical genetics PMID:16896210
- NUO2: null, homozygous diploid, classical genetics PMID:26087349; null, homozygous diploid, classical genetics PMID:36208290
- AGE3: null, homozygous diploid, classical genetics PMID:20140196
- PGA26: null, homozygous diploid, classical genetics PMID:21439008
- SAP190: null, homozygous diploid, classical genetics PMID:31921090
- DCK1: null, homozygous diploid, classical genetics PMID:20444104
- CPH1: null, homozygous diploid, classical genetics PMID:16467475
- CDC10: null, homozygous diploid, classical genetics, defect is rescued by 1M sorbitol PMID:16858141; null, heterozygous diploid, classical genetics, defect is rescued by 1M sorbitol PMID:16858141
- GEM1: null, homozygous diploid, classical genetics PMID:29326680
- PIS1: overexpression, homozygous diploid, classical genetics PMID:35227874
- FTR1: null, homozygous diploid, classical genetics, l PMID:40589096
- ENV7: overexpression, homozygous diploid, classical genetics PMID:27504497
- SMF11: null, homozygous diploid, classical genetics, in the absence of exogenous manganese PMID:41059713
- SMF12: null, homozygous diploid, classical genetics, in the absence of exogenous manganese PMID:41059713
- CHK1: null, homozygous diploid, classical genetics PMID:19563901
- RER2 (ditrans,polycis-polyprenyl diphosphate synthase): repressible, heterozygous diploid, classical genetics, repressing conditions (met/cys) PMID:24875421
- VMA6: null, homozygous diploid, classical genetics PMID:29522815
- RBF1: null, homozygous diploid, classical genetics PMID:24450762
- NUO1 (Nuo1p): null, homozygous diploid, classical genetics PMID:36208290
- KRE5: null, homozygous diploid, classical genetics PMID:15590817
- IRS4: null, homozygous diploid, classical genetics PMID:16151204
- CCR4: null, homozygous diploid, classical genetics PMID:21299651
- PDE2: null, homozygous diploid, classical genetics PMID:15789349
- DSE1: null, heterozygous diploid, classical genetics PMID:21760783
- SEC20: repressible, heterozygous diploid, classical genetics PMID:11114899
- MYO5: null, homozygous diploid, classical genetics PMID:16896210
- SNF7: null, homozygous diploid, classical genetics PMID:17005841
- CCC2: null, homozygous diploid, classical genetics, l PMID:40589096
- SAC1: null, homozygous diploid, classical genetics PMID:25575432
- CLA4 (serine/threonine protein kinase): null, homozygous diploid, classical genetics PMID:16467475
- KIC1: null, homozygous diploid, classical genetics PMID:18843050
- HFL1: null, homozygous diploid, classical genetics PMID:24450762
- NDU1: null, homozygous diploid, classical genetics PMID:33720927
- ARP1: null, homozygous diploid, classical genetics PMID:33363697
- SSR1: null, homozygous diploid, classical genetics PMID:12904553; null, homozygous diploid, classical genetics PMID:18765290
- PMT2: null, heterozygous diploid, classical genetics PMID:15659169
- KER1: null, homozygous diploid, classical genetics, solid Lee's medium at alkaline pH PMID:15289560
- ECM33: null, homozygous diploid, classical genetics PMID:26870022; null, homozygous diploid, classical genetics PMID:15470113
- VPS28: null, homozygous diploid, classical genetics PMID:17005841
- ENT2: null, homozygous diploid, classical genetics PMID:34585966
- KEX2: null, homozygous diploid, classical genetics PMID:32365492
- BGL2: null, homozygous diploid, classical genetics, effect is slight PMID:9043114
- DPM1: repressible, heterozygous diploid, classical genetics, partially repressing conditions (doxycyclin) PMID:26299246
- NDH51 (Ndh51p): null, homozygous diploid, classical genetics PMID:36208290
- CDC14: null, homozygous diploid, classical genetics, 15 ug/ml PMID:36876065
- RBT1: null, homozygous diploid, classical genetics PMID:18765290
- PGA10: null, homozygous diploid, classical genetics PMID:17042757
- NUM11: null, homozygous diploid, classical genetics PMID:40531863
- MNN26 (Mnn26p): null, homozygous diploid, classical genetics, YPD agar plates containing 100 ug/ml CFW PMID:23633946
- STH1: repressible, heterozygous diploid, classical genetics, repressing conditions PMID:35398216
- CDC55: null, homozygous diploid, classical genetics PMID:31185286
- DPM3: repressible, heterozygous diploid, classical genetics, partially repressing conditions (doxycyclin) PMID:26299246
- MKC1: null, homozygous diploid, classical genetics PMID:26197240
- PHO23: null, homozygous diploid, classical genetics PMID:36152022
- APM4: null, homozygous diploid, classical genetics PMID:30890602
- INP52: null, homozygous diploid, classical genetics PMID:38776129
- SAP10: null, homozygous diploid, classical genetics PMID:16269404
- GOA1: null, homozygous diploid, classical genetics PMID:36208290
- KRE6: repressible, heterozygous diploid, classical genetics PMID:9079924; null, heterozygous diploid, classical genetics, effect is slight PMID:9079924; null, homozygous diploid, classical genetics PMID:39636210
- MNN10: null, homozygous diploid, classical genetics PMID:27144456
- ARL1: null, homozygous diploid, classical genetics PMID:28192532
- SAP9: null, homozygous diploid, classical genetics PMID:16269404
- SSD1: null, homozygous diploid, classical genetics PMID:18843050
- CST20: null, homozygous diploid, classical genetics PMID:16467475
- IFU5: null, homozygous diploid, classical genetics PMID:31736226
- PMT1: null, homozygous diploid, classical genetics PMID:9694829; null, homozygous diploid, classical genetics PMID:15659169
- YDJ1: null, homozygous diploid, classical genetics PMID:29082232
- MNS1: null, homozygous diploid, classical genetics PMID:17933909
- CWT1: null, homozygous diploid, classical genetics PMID:13129622
- HAC1: null, homozygous diploid, classical genetics PMID:42305016; null, homozygous diploid, classical genetics PMID:18602013
- HHF1: null, homozygous diploid, classical genetics PMID:38000336
- MKK2: null, homozygous diploid, classical genetics PMID:26197240
- SLR1 (Slr1p): null, homozygous diploid, classical genetics PMID:23381995
- MNN22: null, homozygous diploid, classical genetics, YPD agar plates containing 100 ug/ml CFW PMID:23633946
- RLM1: null, homozygous diploid, systematic mutation set, severely sensitive PMID:20041210; null, homozygous diploid, classical genetics PMID:24466000
- CAS5: null, homozygous diploid, classical genetics PMID:28894103
- RCK2: null, homozygous diploid, classical genetics PMID:20402792
- RTS1 (protein phosphatase 2A regulatory subunit): null, homozygous diploid, classical genetics PMID:31185286
- GAL10: null, homozygous diploid, classical genetics PMID:17178245
- FEN1: null, homozygous diploid, classical genetics PMID:28079132
- DPM2 (Dpm2p): repressible, heterozygous diploid, classical genetics, partially repressing conditions (doxycyclin) PMID:26299246
- CAALFM_C210720CA: null, homozygous diploid, classical genetics PMID:26087349
- MOB2: null, homozygous diploid, classical genetics PMID:18843050
- RAC1: null, homozygous diploid, classical genetics PMID:20444104
- TRA1: reduction of function, homozygous diploid, classical genetics PMID:34849885
- ROT1: repressible, heterozygous diploid, classical genetics, under repressive conditions PMID:42042339
- PIR1: null, heterozygous diploid, classical genetics PMID:15470096
- MNN2: null, homozygous diploid, classical genetics, YPD agar plates containing 100 ug/ml CFW PMID:23633946
- ALI1: null, homozygous diploid, classical genetics PMID:26087349
- GPI7: null, homozygous diploid, classical genetics PMID:11994163
- BUD2: null, homozygous diploid, classical genetics PMID:16002653

Phenotype: resistance to chemicals: decreased (Calcofluor White)
Parent terms: is a resistance to chemicals: decreased
